GO term: Golgi membrane
Species: Rattus norvegicus
Database: Gene Ontology annotations
Description: The lipid bilayer surrounding any of the compartments of the Golgi apparatus.
Identifier: GO:0000139
Synonyms: Golgi apparatus membrane
Parent terms: is a bounding membrane of organelle; part of Golgi apparatus
Child terms with annotated genes: extrinsic component of Golgi membrane (1); lumenal side of Golgi membrane (1); cytoplasmic side of Golgi membrane (5)
Aspect: cellular component
Evidence codes: EXP inferred from experiment; IBA biological aspect of ancestor; IDA direct assay; IEA electronic annotation; ISO sequence orthology; ISS sequence or structural similarity; TAS traceable author statement

Genes annotated directly (108):
- Cttn (cortactin): located in, IDA PMID:15821732
- Prkn (parkin RBR E3 ubiquitin protein ligase): located in, IDA (part of dopaminergic neuron; part of substantia nigra) PMID:12150907; IDA PMID:12472897
- B4galnt1 (beta-1,4-N-acetyl-galactosaminyl transferase 1): located in, IDA PMID:1606358; EXP PMID:3140234; IEA
- Slc35a2 (solute carrier family 35 member A2): is active in, IBA; ISO | located in, IEA; ISO
- Nsf (N-ethylmaleimide sensitive factor, vesicle fusing ATPase): located in, IDA PMID:9697855
- Atg9a (autophagy related 9A): located in, ISS; ISO
- Stx5 (syntaxin 5): is active in, IBA | located in, IDA PMID:9307973; IEA; ISO
- Copg1 (coat protein complex I subunit gamma 1): is active in, IBA | located in, IDA PMID:20525016; IEA; ISO
- Slc30a5 (solute carrier family 30 member 5): is active in, IEA; ISO | located in, ISO
- Cdc42 (cell division cycle 42): located in, IDA PMID:15147909; IDA PMID:20525016
- Abcb11 (ATP binding cassette subfamily B member 11): located in, IDA PMID:10748167; IEA
- Hpd (4-hydroxyphenylpyruvate dioxygenase): is active in, IBA | located in, IDA PMID:12867153; IEA
- Asap1 (ArfGAP with SH3 domain, ankyrin repeat and PH domain 1): located in, ISS; ISO
- Ugcg (UDP-glucose ceramide glucosyltransferase): located in, IDA PMID:9867864; IEA; ISO
- Chpt1 (choline phosphotransferase 1): is active in, IEA; ISO | located in, ISS; IEA
- Slc35a3 (solute carrier family 35 member A3): is active in, IBA | located in, IEA; ISS; ISO
- Gnptg (N-acetylglucosamine-1-phosphate transferase subunit gamma): located in, IDA PMID:6094568
- Arf1 (ARF GTPase 1): located in, EXP PMID:23889934; IDA PMID:8496147; IEA; ISO
- Cyp2e1 (cytochrome P450, family 2, subfamily e, polypeptide 1): located in, IDA PMID:8809087
- Glg1 (golgi glycoprotein 1): is active in, IBA | located in, EXP PMID:2909545; IEA; ISO
- Rab14 (RAB14, member RAS oncogene family): located in, EXP PMID:15004230; IEA; ISO
- Gper1 (G protein-coupled estrogen receptor 1): located in, EXP PMID:21242460; EXP PMID:22919059; IEA
- Slc30a7 (solute carrier family 30 member 7): located in, EXP PMID:28232492; IEA; ISO
- Scap (SREBF chaperone): located in, IEA; ISS; ISO
- Atp2c1 (ATPase secretory pathway Ca2+ transporting 1): is active in, IBA | located in, ISS; ISO
- Arl1 (ARF like GTPase 1): located in, EXP PMID:12972563; IEA; ISO
- B3galt4 (Beta-1,3-galactosyltransferase 4): is active in, IBA | located in, ISS; IEA
- Rab1a (RAB1A, member RAS oncogene family): located in, IDA PMID:8807639
- Rab2a (RAB2A, member RAS oncogene family): is active in, IBA | located in, IDA PMID:8807639; ISS; IEA; ISO
- Snap29 (synaptosome associated protein 29): located in, EXP PMID:9880331; IEA
- Dnm2 (dynamin 2): located in, IDA PMID:15821732
- Pgap4 (post-GPI attachment to proteins GalNAc transferase 4): is active in, IBA | located in, IEA; ISS; ISO
- Manea (mannosidase, endo-alpha): is active in, IBA; IEA; ISO | located in, IEA
- Atl1 (atlastin GTPase 1): located in, IDA PMID:14506257; IEA; ISO
- Irgm (immunity-related GTPase M): is active in, ISS; ISO | located in, ISS; IEA; ISO
- Slc26a9 (solute carrier family 26 member 9): is active in, IEA; ISO
- Slc35c1 (solute carrier family 35 member C1): is active in, ISO | located in, ISO
- St3gal2 (ST3 beta-galactoside alpha-2,3-sialyltransferase 2): located in, ISS; ISO
- Arfgap1 (ARF GTPase activating protein 1): is active in, IDA PMID:19015319; IDA PMID:8533093; IBA | located in, IDA PMID:12181329
- Rheb (Ras homolog, mTORC1 binding): is active in, ISO | located in, ISS; IEA; ISO
- Gorasp2 (golgi reassembly stacking protein 2): located in, EXP PMID:10487747; EXP PMID:11739401; ISS; IEA; 1 more
- Cop1 (COP1, E3 ubiquitin ligase): located in, IDA PMID:15147909
- Pitpnb (phosphatidylinositol transfer protein, beta): located in, IDA PMID:18636990; IEA
- Blzf1 (basic leucine zipper nuclear factor 1): is active in, IBA | located in, IDA PMID:11739401; IEA; ISO
- Bet1l (Bet1 golgi vesicular membrane trafficking protein-like): located in, IDA PMID:9242691; IEA; ISO
- Svip (small VCP interacting protein): located in, EXP PMID:12529442; IEA
- Aldh7a1 (aldehyde dehydrogenase 7 family, member A1): is active in, ISS; ISO | located in, ISS; IEA; ISO
- Srgn (serglycin): is active in, IBA | located in, IDA PMID:12602945
- Acbd3 (acyl-CoA binding domain containing 3): is active in, IBA | located in, IDA PMID:21624661; IEA; ISO
- Stk24 (serine/threonine kinase 24): located in, IDA PMID:20332113
- Yif1b (Yip1 interacting factor homolog B, membrane trafficking protein): is active in, IBA | located in, EXP PMID:26077767; IEA; ISO
- Gnai3 (G protein subunit alpha i3): located in, TAS PMID:8524874; ISO
- Copb1 (coat protein complex I subunit beta 1): located in, EXP PMID:10359600; EXP PMID:10402461; EXP PMID:12486083; EXP PMID:1957170; 5 more
- Gbp2 (guanylate binding protein 2): is active in, ISO | located in, ISS; IEA; ISO
- Chst10 (carbohydrate sulfotransferase 10): located in, IDA PMID:23723439; IEA
- Slc2a1 (solute carrier family 2 member 1): is active in, IEA; ISO
- St8sia5 (ST8 alpha-N-acetyl-neuraminide alpha-2,8-sialyltransferase 5): located in, IDA PMID:1606358; IEA
- Gosr2 (golgi SNAP receptor complex member 2): located in, EXP PMID:14742712; ISS; IEA; ISO
- Pja2 (praja ring finger ubiquitin ligase 2): located in, EXP PMID:7623148; IEA; ISO
- Ftcd (formimidoyltransferase cyclodeaminase): is active in, IBA | located in, IDA PMID:9837973; IEA; ISO
- Entpd6 (ectonucleoside triphosphate diphosphohydrolase 6): located in, EXP PMID:11042118; IEA
- Hyal2 (hyaluronidase 2): located in, IDA PMID:21740893
- Slc35b2 (solute carrier family 35 member B2): is active in, IBA; IEA; ISO | located in, IEA; ISO
- St6galnac1 (ST6 N-acetylgalactosaminide alpha-2,6-sialyltransferase 1): is active in, IBA; IEA; ISO | located in, IEA
- B3gat1 (beta-1,3-glucuronyltransferase 1): is active in, IBA | located in, IDA PMID:19181664; IEA
- Arfgap2 (ARF GTPase activating protein 2): is active in, IDA PMID:19015319; ISO | located in, IEA
- Pgap2 (post-GPI attachment to proteins 2): located in, IDA PMID:16407401; IDA PMID:8799135; IEA; ISO
- Abcb4 (ATP binding cassette subfamily B member 4): located in, IDA PMID:10748167; IEA
- Abhd14a (abhydrolase domain containing 14A): located in, IDA PMID:42469586
- Actr3 (actin related protein 3): located in, IDA PMID:15147909
- Slc35d2 (solute carrier family 35 member D2): is active in, IBA; IEA; ISO
- Slc35a4 (solute carrier family 35, member A4): is active in, IBA | located in, EXP PMID:12124754; IEA; ISS; ISO
- Copb2 (coat protein complex I subunit beta 2): located in, IDA PMID:9360998; IEA
- Uxs1 (UDP-glucuronate decarboxylase 1): is active in, ISO | located in, IDA PMID:11877387
- Uso1 (USO1 vesicle transport factor): located in, EXP PMID:7831323; TAS; IEA; ISO
- Slc35b3 (solute carrier family 35 member B3): is active in, IBA; ISO
- Golga2 (golgin A2): located in, TAS; ISO
- Sptbn2 (spectrin, beta, non-erythrocytic 2): located in, IDA PMID:12411436
- Stk25 (serine/threonine kinase 25): located in, IDA PMID:20332113
- Ica1 (islet cell autoantigen 1): located in, IDA PMID:12682071; ISS; IEA; ISO
- Tmed10 (transmembrane p24 trafficking protein 10): located in, EXP PMID:10214941; EXP PMID:15718469; EXP PMID:18627576; IDA PMID:31455601; 3 more
- Man2a1 (mannosidase, alpha, class 2A, member 1): is active in, IBA | located in, IDA PMID:1885615; IDA PMID:2246269; EXP PMID:2748583; IEA; 1 more
- Lyset (lysosomal enzyme trafficking factor): located in, IDA PMID:36096887; IEA; ISO
- Pdcd10 (programmed cell death 10): located in, IDA PMID:20332113; IEA
- Dnm1l (dynamin 1-like): located in, IDA (part of liver) PMID:9472031
- Golga5 (golgin A5): is active in, IBA | located in, IDA PMID:12656988; IEA; ISO
- Zdhhc15 (zDHHC palmitoyltransferase 15): located in, IDA PMID:31189538; ISS; IEA; ISO
- Wasl (WASP like actin nucleation promoting factor): located in, IDA PMID:15147909
- Prkce (protein kinase C, epsilon): located in, IDA PMID:9360998
- Smpd3 (sphingomyelin phosphodiesterase 3): located in, EXP PMID:10823942; IEA; ISO
- Slc35a5 (solute carrier family 35, member A5): is active in, IBA; IEA; ISO | located in, IEA
- Mgat4d (MGAT4 family, member D): located in, EXP PMID:25808494; IEA; ISO
- Arfgap3 (ARF GTPase activating protein 3): is active in, IDA PMID:19015319; IEA; ISO | located in, IEA
- Unc50 (unc-50 inner nuclear membrane RNA binding protein): is active in, IBA | located in, ISS; IEA
- Cux1 (cut-like homeobox 1): located in, IDA PMID:15718469
- Sh3glb1 (SH3 domain -containing GRB2-like endophilin B1): located in, EXP PMID:11604418; IEA; ISO
- Rac1 (Rac family small GTPase 1): located in, IDA PMID:15147909
- Chp1 (calcineurin-like EF-hand protein 1): located in, IDA PMID:14657246
- Mbtps1 (membrane-bound transcription factor peptidase, site 1): is active in, ISO | located in, EXP PMID:9990022; IEA; ISO
- Gabarap (GABA type A receptor-associated protein): located in, EXP PMID:11461150; IEA
- B3galnt1 (beta-1,3-N-acetylgalactosaminyltransferase 1 (globoside blood group)): is active in, IBA | located in, ISS; IEA
- Ndst1 (N-deacetylase and N-sulfotransferase 1): located in, EXP PMID:11792394; IEA
- Zdhhc3 (zDHHC palmitoyltransferase 3): located in, EXP PMID:19596852; ISS; IEA; ISO
- Gbp5 (guanylate binding protein 5): is active in, ISO | located in, ISO
- Abcb1b (ATP-binding cassette, sub-family B member 1B): located in, IDA PMID:10748167; IEA
- Rgs19 (regulator of G-protein signaling 19): located in, TAS PMID:9571244
- Paqr3 (progestin and adipoQ receptor family member 3): is active in, ISO | located in, ISO
- Slc35g3 (solute carrier family 35, member G3): is active in, ISS | located in, IEA

Genes annotated directly: is active in, IBA | located in, ISO (5):
Acer2, Fkrp, Fktn, Furin, Mymx

Genes annotated directly: located in, ISO (69):
- Ap1g2 (adaptor related protein complex 1 subunit gamma 2)
- Apoo (apolipoprotein O)
- Arfip1 (ARF interacting protein 1)
- Atp7b (ATPase copper transporting beta)
- Atp8a2 (ATPase phospholipid transporting 8A2)
- Bcap31 (B-cell receptor-associated protein 31)
- Cabp1 (calcium binding protein 1)
- Cbfa2t3 (CBFA2/RUNX1 partner transcriptional co-repressor 3)
- Clcn3 (Cl-/H+ antiporter 3)
- Cln3 (CLN3 lysosomal/endosomal transmembrane protein, battenin)
- Cracr2a (calcium release activated channel regulator 2A)
- Creb3 (cAMP responsive element binding protein 3)
- Dipk2a (divergent protein kinase domain 2A)
- Dse (dermatan sulfate epimerase)
- Entpd4 (ectonucleoside triphosphate diphosphohydrolase 4)
- Ext1 (exostosin glycosyltransferase 1)
- Ext2 (exostosin glycosyltransferase 2)
- Fam20b (FAM20B, glycosaminoglycan xylosylkinase)
- Fam20c (FAM20C, golgi associated secretory pathway kinase)
- Gbp1 (guanylate binding protein 1)
- Gbp3 (guanylate binding protein 3)
- Gbp4 (guanylate binding protein 4)
- Gimap1 (GTPase, IMAP family member 1)
- Gopc (golgi associated PDZ and coiled-coil motif containing)
- Gphra (golgi pH regulator A)
- Has3 (hyaluronan synthase 3)
- Kiaa0319l (KIAA0319 like)
- Kpna2 (karyopherin subunit alpha 2)
- Kpna2l1 (karyopherin subunit alpha 2 like 1)
- Lmtk3 (lemur tyrosine kinase 3)
- Mall (mal, T-cell differentiation protein-like)
- Map4k2 (mitogen activated protein kinase kinase kinase kinase 2)
- Mapk8ip3 (mitogen-activated protein kinase 8 interacting protein 3)
- Marchf8 (membrane associated ring-CH-type finger 8)
- Mpp4 (MAGUK p55 scaffold protein 4)
- Mtcl2 (microtubule crosslinking factor 2)
- Ndfip2 (Nedd4 family interacting protein 2)
- Nipal1 (NIPA-like domain containing 1)
- Nme4 (NME/NM23 nucleoside diphosphate kinase 4)
- Pi4k2a (phosphatidylinositol 4-kinase type 2 alpha)
- Rab10 (RAB10, member RAS oncogene family)
- Rab11fip3 (RAB11 family interacting protein 3)
- Rab40c (Rab40c, member RAS oncogene family)
- Rab43 (RAB43, member RAS oncogene family)
- Rab44 (RAB44, member RAS oncogene family)
- Rhou (ras homolog family member U)
- Rras2 (RAS related 2)
- RT1-A2 (RT1 class Ia, locus A2)
- RT1-CE5 (RT1 class I, locus CE5)
- Rxylt1 (ribitol xylosyltransferase 1)
- Scyl3 (SCY1 like pseudokinase 3)
- Slc30a10 (solute carrier family 30, member 10)
- Slc35f2 (solute carrier family 35, member F2)
- Slc71a1 (solute carrier family 71 member 1)
- Smpd4 (sphingomyelin phosphodiesterase 4)
- St6gal1 (ST6 beta-galactoside alpha-2,6-sialyltransferase 1)
- Tapbp (TAP binding protein)
- Tbc1d20 (TBC1 domain family, member 20)
- Tlcd3b (TLC domain containing 3B)
- Tlr9 (toll-like receptor 9)
- Tmc6 (transmembrane channel like 6)
- Tmc8 (transmembrane channel-like 8)
- Tmem50b (transmembrane protein 50B)
- Tpte2 (transmembrane phosphoinositide 3-phosphatase and tensin homolog 2)
- Trappc3 (trafficking protein particle complex subunit 3)
- Trpc2 (transient receptor potential cation channel subfamily C member 2)
- Vapa (VAMP associated protein A)
- Xndc1n (XRCC1 N-terminal domain containing 1, N-terminal like)
- Zdhhc19 (zDHHC palmitoyltransferase 19)

Genes annotated directly: located in, ISS; IEA; ISO (95):
- Abcb6 (ATP binding cassette subfamily B member 6)
- Adam10 (ADAM metallopeptidase domain 10)
- Arf4 (ARF GTPase 4)
- Arfgef1 (ARF guanine nucleotide exchange factor 1)
- Arfgef2 (ARF guanine nucleotide exchange factor 2)
- Asah2 (N-acylsphingosine amidohydrolase 2)
- Atf6 (activating transcription factor 6)
- B4galt4 (beta-1,4-galactosyltransferase 4)
- Cadm4 (cell adhesion molecule 4)
- Cav1 (caveolin 1)
- Clcn5 (Cl-/H+ antiporter 5)
- Clstn1 (calsyntenin 1)
- Clstn2 (calsyntenin 2)
- Clstn3 (calsyntenin 3)
- Cog7 (component of oligomeric golgi complex 7)
- Cspg5 (chondroitin sulfate proteoglycan 5)
- Dbnl (drebrin-like)
- Dennd5a (DENN domain containing 5A)
- Dhcr24 (24-dehydrocholesterol reductase)
- Drd2 (dopamine receptor D2)
- Emp2 (epithelial membrane protein 2)
- Fut9 (fucosyltransferase 9)
- Fzd5 (frizzled class receptor 5)
- Gba2 (glucosylceramidase beta 2)
- Glt8d1 (glycosyltransferase 8 domain containing 1)
- Golga7 (golgin A7)
- Gpr108 (G protein-coupled receptor 108)
- Grm6 (glutamate metabotropic receptor 6)
- Has2 (hyaluronan synthase 2)
- Itm2b (integral membrane protein 2B)
- Kdelr1 (KDEL endoplasmic reticulum protein retention receptor 1)
- Kdelr2 (KDEL endoplasmic reticulum protein retention receptor 2)
- Large2 (LARGE xylosyl- and glucuronyltransferase 2)
- Litaf (lipopolysaccharide-induced TNF factor)
- Lpcat1 (lysophosphatidylcholine acyltransferase 1)
- Lpcat2 (lysophosphatidylcholine acyltransferase 2)
- Mapkap1 (MAPK associated protein 1)
- Marchf2 (membrane associated ring-CH-type finger 2)
- Mmgt1 (membrane magnesium transporter 1)
- Mr1 (major histocompatibility complex, class I-related)
- Mtor (mechanistic target of rapamycin kinase)
- Napepld (N-acyl phosphatidylethanolamine phospholipase D)
- Nlrp3 (NLR family, pyrin domain containing 3)
- Nmnat2 (nicotinamide nucleotide adenylyltransferase 2)
- Oas2 (2'-5' oligoadenylate synthetase 2)
- Otof (otoferlin)
- Panx2 (pannexin 2)
- Pi4k2b (phosphatidylinositol 4-kinase type 2 beta)
- Pi4kb (phosphatidylinositol 4-kinase beta)
- Pla2g4a (phospholipase A2 group 4A)
- Pld3 (phospholipase D family, member 3)
- Plpp3 (phospholipid phosphatase 3)
- Psen1 (presenilin 1)
- Psen2 (presenilin 2)
- Pxylp1 (2-phosphoxylose phosphatase 1)
- Qsox1 (quiescin sulfhydryl oxidase 1)
- Rab11a (RAB11a, member RAS oncogene family)
- Rab21 (RAB21, member RAS oncogene family)
- Rab26 (RAB26, member RAS oncogene family)
- Rab6a (RAB6A, member RAS oncogene family)
- Rhbdf1 (rhomboid 5 homolog 1)
- Rock1 (Rho-associated coiled-coil containing protein kinase 1)
- Rtn1 (reticulon 1)
- Rtn3 (reticulon 3)
- Sacm1l (SAC1 like phosphatidylinositide phosphatase)
- Scamp5 (secretory carrier membrane protein 5)
- Scoc (short coiled-coil protein)
- Slc10a7 (solute carrier family 10, member 7)
- Slc30a1 (solute carrier family 30 member 1)
- Slc39a13 (solute carrier family 39 member 13)
- Slc9a8 (solute carrier family 9 member A8)
- Sorl1 (sortilin related receptor 1)
- Srebf1 (sterol regulatory element binding transcription factor 1)
- Srebf2 (sterol regulatory element binding transcription factor 2)
- St8sia2 (ST8 alpha-N-acetyl-neuraminide alpha-2,8-sialyltransferase 2)
- Steap4 (STEAP4 metalloreductase)
- Sting1 (stimulator of interferon response cGAMP interactor 1)
- Stx6 (syntaxin 6)
- Tmco1 (transmembrane and coiled-coil domains 1)
- Tmem165 (transmembrane protein 165)
- Tnfrsf1a (TNF receptor superfamily member 1A)
- Tpst1 (tyrosylprotein sulfotransferase 1)
- Tpst2 (tyrosylprotein sulfotransferase 2)
- Trappc4 (trafficking protein particle complex subunit 4)
- Trim23 (tripartite motif-containing 23)
- Wls (Wnt ligand secretion mediator)
- Wscd1 (WSC domain sialate O sulfotransferase 1)
- Xylt1 (xylosyltransferase 1)
- Yipf6 (Yip1 domain family, member 6)
- Zdhhc12 (zDHHC palmitoyltransferase 12)
- Zdhhc18 (zDHHC palmitoyltransferase 18)
- Zdhhc2 (zDHHC palmitoyltransferase 2)
- Zdhhc22 (zDHHC palmitoyltransferase 22)
- Zdhhc4 (zDHHC palmitoyltransferase 4)
- Zdhhc7 (zDHHC palmitoyltransferase 7)

Genes annotated directly: located in, IEA (159):
Galnt6, Leprot, Hras, Galnt9, LOC134484162, Golga7b, Ndst4, Cog5, St8sia1, St6galnac2, Camk1g, Vti1a, Tmed9, Agtrap, Sec16a, Tmem59l, B4galnt3, Galnt3, Chst9, Ykt6, Maneal, Arhgap21, Coro7, Golt1b, Chpf2,
Chst11, Ndst3, Chst8, Chst2, Gcnt2, Pofut4, Arl3, Tmem87b, Hs3st5, Hs3st2, Tmem167b, Tmem167a, Chst12, Abcb1a, Golph3, Chst15, Copz2, Golim4, Ece2, Galnt14, Cog8, B4galt5, Pikfyve, Golph3l, Galnt18,
A4galt, Rasgrp1, Egfr, Galnt5, Ergic2, St6galnac6, Erc1, Abca5, Galnt11, Chst3, Ebag9, Dhh, Tmem132a, Chsy1, Ndst2, Rfng, Galnt17, Csgalnact2, Gabarapl4, Galnt7, Mfng, Gcnt7, Cog3, Galnt2, Csgalnact1,
Lfng, Chst13, Fgfrl1, Stx12, Hs3st3b1, Ap3d1, Hs3st6, Ihh, Stx18, Arcn1, B4galt2, Pld4, B4galnt4, Dop1a, Faah, Chst7, Chsy3, AABR07071244.1, Galnt12, Tmem130, St8sia3, Chst6, St6galnac5, Rnf24, St3gal6,
Apbb1ip, Parm1, Gbf1, Galnt4, B3gnt4, Pofut3, Qpctl, Gcc1, Cog2, Cav2, St6galnac4, Galnt16, Marchf4, ENSRNOG00000069701, Yipf7, Copz1, Galnt10, Prkci, Galnt13, Ndfip1, Rab11fip5, Rab29, Rab36, Golt1a, Hs3st3a1,
Gal3st1, St6galnac3, Chst1, St8sia6, Fndc3a, Llgl1, Abcb5, Cog4, Ust, Chpf, Dop1b, Gal3st2, Slc50a1, Myo18a, Sec16b, Cog6, Trip11, Galntl6, Galnt15, Gcnt4, Tnks2, St3gal5, B3galt2, Cog1, Gcnt3,
B4galnt2, Stx16, Cav3, B3gat3, Yipf4l1, Cope, Chst14, B4galt7, Copa

Genes annotated directly: located in, IEA; ISO (69):
Pkmyt1, Chst4, Traf3ip3, Usp32, Tmem59, Bet1, Osbp, Surf4, Zdhhc8, Gnptab, Faim2, Inpp5e, Golga1, Hepacam2, Steap2, Rab6b, Pmepa1, Rab33b, B4gat1, Vps13b, Nras, Mgat5b, Zdhhc9, Golga4, Igf2r,
Ergic1, Tapbpl, Lrrk2, Abca12, Hs2st1, AABR07057423.1, Pgap3, Mgat1, Marchf9, Pycard, Rhbdd2, Large1, Tmbim1, Wscd2, Mymk, Paqr4, Mmd2, Abca7, Snapin, Armh3, Gabarapl2, St8sia4, Spring1, Grina, Whamm,
Ptges2, Gcnt1, Glipr2, Rab30, Acer3, Zdhhc20, Sec23a, Arhgap32, Rnf125, Slc9d1, Abca6, Scamp3, Lysmd3, Tnks, Gfy, Kdelr3, Gpsm1, Rab2b, Tmem87a

Genes annotated directly: located in, ISS; IEA (15):
Gad2, Gask1b, Mgat4a, Mgat5, Mmgt2, Mospd1, Plce1, Pld1, Rab12, Rab9a, Shh, Slc16a13, Sppl2b, Xylt2, Zdhhc23

Genes annotated directly: is active in, IBA | located in, IEA (18):
- Man2a2 (mannosidase, alpha, class 2A, member 2)
- Lman2l (lectin, mannose-binding 2-like)
- Lman1 (lectin, mannose-binding, 1)
- B3gnt8 (UDP-GlcNAc:betaGal beta-1,3-N-acetylglucosaminyltransferase 8)
- B3galnt2 (beta-1,3-N-acetylgalactosaminyltransferase 2)
- Ergic3 (ERGIC and golgi 3)
- B3gnt6 (UDP-GlcNAc:betaGal beta-1,3-N-acetylglucosaminyltransferase 6)
- B3galt5 (Beta-1,3-galactosyltransferase 5)
- B3gnt3 (UDP-GlcNAc:betaGal beta-1,3-N-acetylglucosaminyltransferase 3)
- B3gat2 (beta-1,3-glucuronyltransferase 2)
- B3gnt7 (UDP-GlcNAc:betaGal beta-1,3-N-acetylglucosaminyltransferase 7)
- Sys1 (Sys1 golgi trafficking protein)
- B3gnt9 (UDP-GlcNAc:betaGal beta-1,3-N-acetylglucosaminyltransferase 9)
- Lman2 (lectin, mannose-binding 2)
- B3gnt5 (UDP-GlcNAc:betaGal beta-1,3-N-acetylglucosaminyltransferase 5)
- B3gnt2 (UDP-GlcNAc:betaGal beta-1,3-N-acetylglucosaminyltransferase 2)
- B3galt9 (beta-1,3-galactosyltransferase 9)
- B3galt6 (Beta-1,3-galactosyltransferase 6)

Genes annotated directly: is active in, IBA | located in, IEA; ISO (15):
B3galt1, Casd1, Copg2, Golga3, Gosr1, Man1a1, Man1a2, Pcsk7, Rer1, Sec22b, Sgms2, Slc35a1, Vps45, Yif1a, Zdhhc13

Genes annotated directly: is active in, IBA (18):
- Atp2c2 (ATPase secretory pathway Ca2+ transporting 2)
- Huwe1 (HECT, UBA and WWE domain containing E3 ubiquitin protein ligase 1)
- Ldlrad4 (low density lipoprotein receptor class A domain containing 4)
- Lman1l (lectin, mannose-binding, 1 like)
- Pcsk4 (proprotein convertase subtilisin/kexin type 4)
- Pcsk5 (proprotein convertase subtilisin/kexin type 5)
- Rgp1 (RGP1 partner of RAB6A GEF complex)
- Rnf121 (ring finger protein 121)
- Scfd1 (sec1 family domain containing 1)
- Sh3bp5 (SH3-domain binding protein 5)
- Slc35b1 (solute carrier family 35, member B1)
- Slc35b4 (solute carrier family 35 member B4)
- Slc35c2 (solute carrier family 35 member C2)
- Slc35d1 (solute carrier family 35 member D1)
- Slc35d3 (solute carrier family 35, member D3)
- Slc35e1 (solute carrier family 35, member E1)
- Slc35e4 (solute carrier family 35, member E4)
- Tex261 (testis expressed 261)

Genes annotated directly: is active in, IBA | located in, ISS; IEA; ISO (8):
Zdhhc17, C20h6orf89, Hace1, Sgms1, Ubiad1, Mgat2, Pomgnt1, Naa60

Genes annotated directly: located in, TAS (7):
- Adcyap1r1 (ADCYAP receptor type I)
- Adora2a (adenosine A2a receptor)
- Gja1 (gap junction protein, alpha 1)
- Gorasp1 (golgi reassembly stacking protein 1)
- Ntrk1 (neurotrophic receptor tyrosine kinase 1)
- Ntrk2 (neurotrophic receptor tyrosine kinase 2)
- Ntrk3 (neurotrophic receptor tyrosine kinase 3)

Shown not to apply (2):
- Rffl (ring finger and FYVE-like domain containing E3 ubiquitin protein ligase): located in, ISO
- Syndig1 (synapse differentiation inducing 1): located in, ISO

Further genes annotated to more specific terms (6):
- Nucb1 (nucleobindin 1)
- Cfb (complement factor B)
- Cfp (complement factor properdin)
- C2 (complement C2)
- C3 (complement C3)
- Hid1 (HID1 domain containing)
